Curated Gene Ontology annotations of one organism
Evidence codes: EXP inferred from experiment

extracellular region (cellular component, GO:0005576)
- F8UWP3 (Alpha-toxin CvIV4): located in, EXP PMID:21887265

Organism: Centruroides vittatus
